Organism: Homo sapiens
Source: Enrichr library Enrichr Users Contributed Lists 2020
Set type: gene lists contributed by users
Resource: https://maayanlab.cloud/Enrichr

Genes (420):
ADGRG1, AGR2, AGRN, ALCAM, ALDH3B2, ANK3, ANKRD13D, ANLN, ANO1, ANXA9, AP1G2, AP1M2, APOBEC3B, APOBEC3D, APOBEC3F, APOBEC3G, APOBEC3H, ARFGEF3, ARHGAP32, ARHGAP8, ARNT2, ASPM, ATP1B1, ATP2A2, ATP8B1,
AURKA, AUTS2, BAIAP2L1, BAMBI, BARD1, BGN, BIK, BIRC5, BNIPL, BSPRY, BUB1B, C4A, C4B, C4B_2, CA12, CACNA1D, CACNB3, CANT1, CAPN8, CASZ1, CBFA2T2, CBX3, CBX4, CCNB1, CCNB2,
CCNE2, CD24, CD9, CDC20, CDC42SE1, CDC50B, CDCA3, CDCP1, CDH1, CDH3, CDK1, CDS1, CEACAM1, CEACAM5, CEACAM6, CEACAM7, CELSR1, CENPF, CENPU, CEP55, CFB, CGN, CHDH, CHMP4C, CHTF18,
CIRBP, CKS2, CLDN3, CLDN4, CLGN, COBL, COL10A1, COL11A1, COL1A1, COL1A2, COL27A1, COL4A5, COMP, COX20, CRABP2, CRACR2B, CREB3L4, CSNK1A1, CTHRC1, CXADR, CXCL10, CYB561, CYTH2, DENND1B, DLG3,
DLGAP5, DSP, DTL, ECT2, EFHC1, EFHD1, EFNA1, EFNA4, EHF, EIF3B, ELF3, EME2, ENC1, ENPP5, EPB41L5, EPCAM, EPHB4, EPN3, EPPK1, EPS8L1, EPS8L2, ERBB2, ERBB3, ERP27, ESRP1,
EVL, EZH2, EZR, F12, F2RL2, FAM110C, FANCD2, FANCI, FANK1, FARP1, FBXL16, FBXO32, FGFR3, FKBP4, FLNB, FLVCR1, FN1, FOXA1, FOXO6, FTX, FXYD3, GALE, GALNT3, GALNT6, GALNT7,
GATA3, GINS1, GINS2, GJB2, GOLM1, GPRC5A, GRHL1, GRHL2, GSPT1, GSTO2, GTF2IRD2, GTF2IRD2B, HELLS, HES1, HMGB3, HMMR, HNRNPA1, HNRNPA1L2, HNRNPA1L3, HNRNPD, HOOK1, HOXC10, IER3, IGF1R, IGSF3,
INHBA, IP6K2, IQGAP3, IRF6, IRX2, IRX3, IRX5, ISG15, ITPR3, KANSL1, KCNK1, KCTD15, KDM4B, KDM5B, KIAA1217, KIAA1958, KIF18B, KIF20A, KIF2C, KNL1, KNOP1, KRT18, KRT19, KRT7, KRT8,
KRTCAP3, LAMA5, LAPTM4B, LEF1, LIMK2, LLGL2, LPAR2, LRRC1, LRRC15, LRRC8E, LSR, LY6E, MAGED2, MAPK13, MARCKSL1, MARVELD2, MARVELD3, MB, MBOAT2, MCM2, MCM4, MDK, MELK, MGAT4A, MGP,
MICAL2, MICALL2, MLPH, MMP1, MMP11, MMP9, MSI2, MTHFD2, MUC1, MYB, MYO5B, MYO5C, MYO6, NASP, NAT14, NDE1, NEBL, NEK2, NHSL3, NOL4L, NPNT, NREP, NUF2, NUSAP1, OCLN,
ORC6, OVOL2, PABPC1L, PADI2, PAFAH1B3, PAIP1, PAQR4, PARD6B, PATJ, PCBP2, PDCD6, PDZK1IP1, PHLDA2, PKIB, PKM, PLPP2, POGK, POSTN, PPAT, PPM1H, PPP1R13L, PRC1, PRKCZ, PRLR, PROM2,
PRR11, PRR15, PRR15L, PRRG4, PRSS8, PSG1, PSG3, PSG4, PSG6, PSG7, PSG8, PSG9, PTTG1, PTTG2, PTTG3P, RAB11FIP3, RAB15, RAB25, RAB26, RAB27B, RABEP2, RAD51AP1, RASEF, RBBP4, REEP1,
RHOH, RHPN2, RHPN2P1, RIPK4, RNF213, RPS24, RRM2, RTKN, S100A14, SACK1D, SACK1H, SAPCD2, SBK1, SCNN1A, SDC1, SDC4, SEMA3F, SERINC2, SERPINA3, SFI1, SFN, SH3BP4, SHANK2, SHB, SHISA2,
SHROOM3, SIX4, SLC12A8, SLC16A6, SLC1A4, SLC20A1, SLC25A29, SLC35A2, SLC35E2A, SLC35E2B, SLC35F6, SLC38A1, SLC39A6, SLC7A1, SLC7A5, SLC9A7, SLITRK6, SMARCA4, SMIM22, SORD, SOX4, SOX9, SPDEF, SPINT1, SPINT2,
SPP1, SQLE, SRD5A1, SSX2IP, ST14, STAP2, STARD10, STIL, STK26, SULF1, SVIP, SYCP2, SYNE4, SYNJ2, SYTL1, TACSTD2, TET3, TFAP2A, TFAP2C, THSD4, TIAM1, TJP3, TK1, TMC4, TMC5,
TMED3, TMEM125, TMEM132A, TMEM97, TNC, TNNT1, TOP2A, TOX3, TPBG, TPD52, TPX2, TRA2A, TRAF4, TRIB3, TRIM45, TRIM59, TRIP13, TRMT13, TRPS1, TTC22, TTC39A, TTK, TYMP, TYMS, UBE2C,
UBE2T, UHRF1, USP34, VAV3, VDR, VTCN1, WDR54, WDR90, WWC1, XBP1, XPO1, ZBTB42, ZCCHC7, ZFAS1, ZG16B, ZNF207, ZNF512B, ZNF692, ZNF827, ZWINT

Set: gse42568
Study: GSE42568
